microRNA set: GO0016779 nucleotidyltransferase activity
Species: Mus musculus
Database: miEAA, miRWalk GO mature

microRNAs (22):
mmu-miR-24-3p, mmu-miR-541-5p, mmu-miR-324-3p, mmu-miR-149-5p, mmu-miR-133a-3p, mmu-miR-30e-5p, mmu-miR-301b-3p, mmu-miR-425-5p, mmu-miR-15a-5p, mmu-miR-190a-5p, mmu-miR-758-3p, mmu-miR-362-5p, mmu-miR-19b-3p, mmu-miR-206-3p, mmu-miR-1a-3p, mmu-miR-340-5p, mmu-miR-181a-5p, mmu-miR-26a-5p, mmu-miR-9-5p, mmu-miR-136-5p, mmu-miR-7b-5p, mmu-miR-17-5p
